Frat2
Mus musculus, miEAA, miRTarBase mature

microRNAs (3):
mmu-miR-329-3p, mmu-miR-362-3p, mmu-miR-466i-3p
